Organism: Homo sapiens
Source: Gene Ontology annotations
Aspect: molecular function
Evidence codes: IDA direct assay

Genes annotated directly (1):
- PHB1 (prohibitin 1): enables, IDA PMID:17070910

GO term: complement component C3a binding
Binding to a C3a product of the complement cascade.
Identifier: GO:0001850
Parent terms: is a complement binding
